axonal growth cone
Drosophila melanogaster, Gene Ontology annotations

The migrating motile tip of a growing nerve cell axon.

Identifier: GO:0044295
Synonyms: axon growth cone
Parent terms: is a growth cone
Aspect: cellular component
Evidence codes: IBA biological aspect of ancestor; IDA direct assay; IEA electronic annotation; IGI genetic interaction; IMP mutant phenotype

Genes annotated directly (15):
- NetA (Netrin-A): located in, IGI with fra, NetB PMID:27743477; IMP PMID:27743477; IEA
- Rtnl1 (Reticulon-like1): located in, IDA PMID:27605706
- CG33111 (uncharacterized protein): is active in, IBA
- kra (krasavietz): located in, IDA PMID:19571116
- Itpr (Inositol 1,4,5,-trisphosphate receptor): located in, IDA PMID:27605706
- erm (earmuff): located in, IDA PMID:29513217
- Con (Connectin): located in, IDA PMID:1505024
- fra (frazzled): is active in, IBA | located in, IGI with NetA, NetB PMID:27743477; IMP PMID:27743477
- shot (short stop): located in, IDA PMID:19571116
- CLIP-190 (Cytoplasmic linker protein 190): located in, IDA PMID:25694447
- DAAM (Dishevelled Associated Activator of Morphogenesis): located in, IDA PMID:19052223
- robo1 (roundabout 1): located in, IDA PMID:10102267
- Eb1 (Eb1): located in, IDA PMID:27605706
- NetB (Netrin-B): located in, IGI with fra, NetA PMID:27743477; IMP PMID:27743477; IEA
- Trim9 (Tripartite motif containing 9): located in, IGI with fra PMID:27743477; IMP PMID:27743477
